ubiquitin-protein transferase inhibitor activity
Bos taurus, Gene Ontology annotations

Binds to and stops, prevents or reduces the activity of a ubiquitin-protein transferase.

Identifier: GO:0055105
Parent terms: is a enzyme inhibitor activity; is a ubiquitin-protein transferase regulator activity
Child terms with annotated genes: ubiquitin ligase inhibitor activity (6)
Aspect: molecular function
Evidence codes: IBA biological aspect of ancestor; IEA electronic annotation

Genes annotated directly (2):
- GLMN (glomulin, FKBP associated protein): enables, IBA; IEA
- PARK7 (Parkinsonism associated deglycase): enables, IEA

Further genes annotated to more specific terms (6):
RPS15, RPL23, LIMK1, RPL37, FBXO5, CD83
